Organism: Pseudomonas aeruginosa PAO1
Source: Gene Ontology annotations
Aspect: molecular function
Evidence codes: IEA electronic annotation

Genes annotated directly (1):
- PA1823 (NADH pyrophosphatase): enables, IEA

GO term: NAD+ diphosphatase activity
Catalysis of the reaction: NAD+ + H2O = AMP + NMN.
Identifier: GO:0000210
Synonyms: NAD(+) pyrophosphatase activity; NAD+ phosphohydrolase activity; NAD+ pyrophosphatase activity
Parent terms: is a dinucleotide phosphatase activity
